Organism: Homo sapiens
Source: Enrichr library lncHUB lncRNA Co-Expression
Set type: genes whose expression correlates most with the named gene across public RNA-seq samples
Resource: https://amp.pharm.mssm.edu/lnchub/

Genes (100):
SPDEF, PDLIM5, AMACR, HOMER2, TMPRSS2, ALDH1A3, PABPC1L2A, NKX3-1, SLC30A4, RAB3B, OR51E2, TRPV6, C1QTNF3-AMACR, PMEPA1, PPP3CA, MIA3, GOLM1, CAB39L, TMSB15A, CAMKK2, KCNN2, TXNDC16, ARFGEF3, TUT7, KLK4,
STEAP1, NWD1, SH3RF1, CANT1, CHRNA2, ATP6V1G1, FAAH, ERG, REXO2, ANO7, TESK2, GRIN3A, SLC44A4, RWDD2A, NPY4R, KLK3, PPM1H, ZNF350, TDRD6, PRAC2, CHRM1, TRIM68, PDE9A, PLA2G7, FOLH1,
ZNF761, RNF41, ADRB1, FBXO25, MTREX, SPOCK1, PLPP6, CUX2, SIM2, PGM3, NEDD4L, ARFGAP3, NAALADL2, HOXB13, NPY4R2, RDH11, TRPM8, SMCO4, PABPC1L2B, STEAP4, ZNF615, BEND4, CSGALNACT1, RFPL2, ERGIC1,
PRAC1, ARHGAP6, STEAP2, TBL1Y, ZNF614, SMIM31, ABCC4, TRIM36, ZNF613, TRPM4, SLC45A3, ATP2C1, ARHGEF38, SEC22C, NAAA, ENTPD5, CPNE4, CREB3L4, CDK19, PM20D2, PLPP1, DHRS7, TSPAN1, PNPLA7, GUCY1A1

Set: LINC01031
